# non-Hodgkin lymphoma

Organism: Caenorhabditis elegans
Source: Alliance of Genome Resources disease annotations
Evidence codes: IEA electronic annotation

A lymphoma that is characterized as any kind of lymphoma except Hodgkin's lymphoma.

Associated genes (15):
- malt-1 (Mucosa-associated lymphoid tissue lymphoma translocation protein 1): implicated via orthology, IEA based on MALT1 (Hsa)
- M04F3.5 (IMD domain-containing protein): implicated via orthology, IEA based on Mtss1 (Mmu)
- mec-6 (Mechanosensory abnormality protein 6): implicated via orthology, IEA based on PON1 (Hsa)
- W01A11.1 (Epoxide hydrolase;Microsomal epoxide hydrolase): implicated via orthology, IEA based on EPHX1 (Hsa)
- C45B11.6 (Epoxide hydrolase): implicated via orthology, IEA based on EPHX1 (Hsa)
- mtrr-1 (Methionine synthase reductase): implicated via orthology, IEA based on MTRR (Hsa)
- gpx-3 (Glutathione peroxidase 3): implicated via orthology, IEA based on GPX1 (Hsa)
- rad-54.L (DNA repair and recombination protein RAD54-like): implicated via orthology, IEA based on RAD54L (Hsa)
- nex-2 (Annexin): marker via orthology, IEA based on ANXA7 (Hsa)
- poml-2 (Arylesterase): implicated via orthology, IEA based on PON1 (Hsa)
- poml-4 (Arylesterase): implicated via orthology, IEA based on PON1 (Hsa)
- hda-4 (Histone deacetylase 4): implicated via orthology, IEA based on HDAC9 (Hsa)
- cyd-1 (G1/S-specific cyclin-D): implicated via orthology, IEA based on CCND1 (Hsa)
- rad-54.B (DNA repair and recombination protein RAD54-like): implicated via orthology, IEA based on RAD54B (Hsa)
- poml-3 (SMP-30/Gluconolactonase/LRE-like region domain-containing protein): implicated via orthology, IEA based on PON1 (Hsa)

Further genes annotated to more specific terms (192):
abl-1 acn-1 bcl-11 bet-1 blmp-1 C01G5.5 C07D8.6 C27C7.5 C28G1.6 C56G3.2 cec-1 ced-9 ceh-63 chil-11 chil-13 chil-15 chil-17 chil-18 chil-2 chil-23 chil-24 chil-8 cht-1 cki-2 cku-80
crt-1 cyp-13A1 cyp-13A10 cyp-13A11 cyp-13A12 cyp-13A2 cyp-13A3 cyp-13A4 cyp-13A5 cyp-13A6 cyp-13A7 cyp-13A8 cyp-13B1 cyp-13B2 cyp-14A2 cyp-14A3 cyp-14A5 cyp-23A1 cyp-25A3 cyp-25A4 cyp-33A1 cyp-33B1 cyp-33C1 cyp-33C11 cyp-33C12
cyp-33C2 cyp-33C3 cyp-33C4 cyp-33C5 cyp-33C6 cyp-33C7 cyp-33C8 cyp-33C9 cyp-33D1 cyp-33D3 cyp-33E1 cyp-33E2 cyp-34A1 cyp-34A10 cyp-34A2 cyp-34A5 cyp-34A6 cyp-34A7 cyp-34A8 cyp-34A9 cyp-35A1 cyp-35A2 cyp-35A3 cyp-35A4 cyp-35A5
cyp-35B1 cyp-35B2 cyp-35B3 cyp-35C1 cyp-35D1 cyp-36A1 D1053.2 dach-1 dcr-1 dis-3 dkc-1 dot-1.1 dot-1.2 dot-1.3 dot-1.4 dot-1.5 egl-15 ensh-1 ercc-1 exc-14 exc-15 exos-2 F11E6.8 F15E6.6 F35A5.1
F43C11.8 F46A8.4 F46A8.5 F46A8.8 F49F1.10 F49F1.18 F49F1.9 F53F1.2 F56A4.3 F56A4.4 F59F5.3 gad-3 glp-1 gpx-4 gpx-5 gsa-1 gst-1 gst-10 gst-23 gst-25 gst-41 hif-1 hxk-2 hxk-3 jhdm-1
jun-1 let-60 lig-4 lin-12 maf-1 mes-2 met-1 metr-1 mlt-11 mthf-1 nhl-2 nono-1 npp-10 npp-9 ost-1 pdcd-2 pgp-1 pgp-12 pgp-14 pgp-2 pgp-3 pgp-4 pgp-5 pgp-6 pgp-7
pgp-8 pgp-9 ragc-1 rcs-1 rig-6 rle-1 rpl-10L rpl-11.1 rpl-11.2 rpl-5 sax-3 sdn-1 sli-1 sod-2 sod-3 spe-5 sta-1 tag-290 trt-1 tyms-1 ver-1 vha-12 W01C8.5 wht-1 wht-2
wht-4 wht-5 wht-6 wht-8 xdh-1 xpd-1 Y37E11AM.3 Y45G12C.3 Y55F3BR.2 zag-1 ZC443.1 zig-4 ZK1240.1 ZK1240.2 ZK1240.3 ZK1240.9 ztf-16

Identifier: DOID:0060060
Synonyms: diffuse lymphoma; diffuse lymphomas; diffuse mixed cell lymphoma; diffuse mixed-cell lymphomas; diffuse mixed small and large cell lymphoma; Diffuse Small Cleaved Cell Lymphoma
Parent terms: is a lymphoma
Child terms with annotated genes: T-cell non-Hodgkin lymphoma (49); B-cell lymphoma (168)
